# fibronectin binding

Organism: Danio rerio
Source: Gene Ontology annotations
Aspect: molecular function
Evidence codes: IBA biological aspect of ancestor; IGI genetic interaction; ISS sequence or structural similarity

Binding to a fibronectin, a group of related adhesive glycoproteins of high molecular weight found on the surface of animal cells, connective tissue matrices, and in extracellular fluids.

Genes annotated directly (5):
- igfbp6b (insulin like growth factor binding protein 6b): enables, IBA
- igfbp5b (insulin like growth factor binding protein 5b): enables, IBA
- loxl3b (lysyl oxidase like 3b): enables, ISS
- loxl3a (lysyl oxidase like 3a): enables, ISS
- itgb1a (integrin subunit beta 1a): enables, IGI with fn1a, itga5 PMID:19641014; IBA

Identifier: GO:0001968
Parent terms: is a protein binding
